Organism: Homo sapiens
Source: Enrichr library Rummagene kinases
Set type: gene sets mined from supplementary tables of open-access papers
Resource: https://rummagene.com/

Genes (26):
ADGRL2, ASCC3, B3GALT1, CSNK2A1, CSNK2A3, EXOC6B, GABARAPL1, GABARAPL3, GPR157, H2AZ1, HBQ1, HEG1, HOXA6, LEMD1, LZIC, MTF1, PCDH17, PRKAR1A, PTGR1, RAB30, RBM18, RNF125, SLC35D1, STK39, TMOD1,
YEATS2

Gene set: PMC10363146-41598 2023 38681 MOESM1 ESM.pdf-412-JAK1 JAK1
Study: PMC10363146
